Organism: Drosophila melanogaster
Source: Gene Ontology annotations
Aspect: biological process
Evidence codes: IMP mutant phenotype; ISS sequence or structural similarity; NAS non-traceable author statement

Genes annotated directly (24):
- CG5498 (uncharacterized protein): involved in, NAS PMID:25486452
- Chmp1 (Charged multivesicular body protein 1): involved in, NAS PMID:25486452
- CHMP2B (Charged multivesicular body protein 2b): involved in, NAS PMID:25486452
- Exo70 (Exocyst 70): involved in, NAS PMID:25453831
- Exo84 (Exocyst 84): involved in, NAS PMID:25453831
- Hrs (Hepatocyte growth factor regulated tyrosine kinase substrate): involved in, NAS PMID:25486452
- lsn (larsen): involved in, NAS PMID:25486452
- Sec10 (Secretory 10): involved in, NAS PMID:25453831
- Sec15 (Secretory 15): involved in, NAS PMID:25453831
- Sec3 (Secretory 3): involved in, NAS PMID:25453831
- Sec5 (Secretory 5): involved in, NAS PMID:25453831
- Sec6 (Secretory 6): involved in, NAS PMID:25453831
- Sec8 (Secretory 8): involved in, NAS PMID:25453831
- shi (shibire): involved in, IMP PMID:17014698
- shrb (shrub): involved in, NAS PMID:25486452
- Stam (Signal transducing adaptor molecule): involved in, NAS PMID:25486452
- Vps2 (Vacuolar protein sorting 2): involved in, NAS PMID:25486452; ISS
- Vps20 (Vacuolar protein sorting 20): involved in, NAS PMID:25486452
- Vps24 (Vacuolar protein sorting 24): involved in, NAS PMID:25486452; ISS
- Vps25 (Vacuolar protein sorting 25): involved in, NAS PMID:25486452
- Vps36 (Vacuolar protein sorting 36): involved in, NAS PMID:25486452
- Vps4 (Vacuolar protein sorting 4): involved in, NAS PMID:25486452; ISS
- Vps60 (Vacuolar protein sorting 60): involved in, NAS PMID:25486452
- Vta1 (Vesicle trafficking 1): involved in, NAS PMID:25486452

Complexes and other annotated entities (5):
- ESCRT-0 complex: involved in, NAS PMID:25486452
- ESCRT-II complex: involved in, NAS PMID:25486452
- ESCRT-III complex: involved in, NAS PMID:25486452
- Exocyst: involved in, NAS PMID:25453831
- VPS4-VTA1 compex: involved in, NAS PMID:25486452

Further genes annotated to more specific terms (3):
Slc25A46a, Slc25A46b, Torsin

GO term: membrane fission
A process that is carried out at the cellular level which results in the separation of a single continuous membrane into two membranes.
Identifier: GO:0090148
Synonyms: membrane scission
Parent terms: is a membrane organization
Child terms with annotated genes: mitochondrial membrane fission (2); vesicle scission (1)
